Organism: Homo sapiens
Source: Harmonizome dataset DisGeNET Gene-Disease Associations
Set type: disease
Association: gene-disease associations curated from genetic association studies
Measurement: genetic association by data aggregation from genome-wide association and other genetic association studies

Genes (17):
AR BAG3 CDH1 CTNNB1 DCTN6 ERBB2 FGFR1 IFI27 PSMD9 TICAM2 TMED7 TMED7-TICAM2 TP53 VIM ZEB1 ZEB2 ZNRD2

Gene set: Eyelid Sebaceous Gland Carcinoma
Link: https://www.disgenet.org/browser/0/1/0/C4525405
